Organism: Escherichia coli K-12
Source: Gene Ontology annotations
Aspect: molecular function
Evidence codes: IEA electronic annotation

Genes annotated directly (1):
- pcnB: enables, IEA

GO term: poly(A) RNA polymerase activity
Catalysis of the reaction: ATP + RNA(n) = diphosphate + RNA(n)-3'-adenine ribonucleotide. The primer may be an RNA or DNA fragment, or oligo(A) bearing a 3'-OH terminal group.
Identifier: GO:1990817
Synonyms: polynucleotide adenylyltransferase activity; RNA adenylating enzyme; RNA adenyltransferase activity; RNA adenylyltransferase activity
Parent terms: is a adenylyltransferase activity
